Organism: Homo sapiens
Source: Harmonizome dataset GO Biological Process Annotations 2023
Set type: biological process
Association: gene-biological process associations from curated gene annotations
Measurement: association by literature curation

Genes (53):
DAGLA, CYP4Z1, CYP2A7, CYP2S1, CYP2A13, ALOX15B, CYP2C8, CYP4A22, GPX1, CYP2J2, ALOX12B, ABHD12, ALOXE3, ALOX12, PTGIS, CYP2A6, PTGS2, PLA2G4A, FAAH2, ABHD6, CYP2C9, PLA2G4C, PTGS1, AKR1C3, CYP1B1,
GPX4, CYP1A1, AWAT1, PTGES2, PTGDS, CYP2C19, PLA2G4B, TBXAS1, CYP2D7, CYP2F1, PTGES3, CYP4F11, EPHX1, CYP1A2, CYP4F12, CBR1, CYP2B6, CYP2C18, MGLL, DAGLB, CYP4F2, CYP2E1, FAAH, PNPLA8, CYP4A11,
PLA2G10, ALOX15, CYP2U1

Gene set: arachidonic acid metabolic process
The chemical reactions and pathways involving arachidonic acid, a straight chain fatty acid with 20 carbon atoms and four double bonds per molecule. Arachidonic acid is the all-Z-(5,8,11,14)-isomer. (Gene Ontology, GO_0019369)
Link: http://amigo.geneontology.org/amigo/term/GO_0019369
